# NEUROD1 (neuronal differentiation 1)

Organism: Homo sapiens
Source: ChEA3 tissue library, brain
Content: genes co-expressed with the factor in samples of this tissue

Co-expressed genes (300):
RPS6KA6, NEUROD2, LRRC69, KCNJ3, ZNF302, BTN3A2, CNNM2, PRR35, CBLN3, KCNJ15, CRTAM, RPSAP48, GABRA6, TNFSF13B, GDPGP1, EOMES, RP11-38O23.4, PLEKHA3, PCP2, KCNJ2, DAO, PVALB, CACNA1A, GRM4, GBP1P1,
ZBTB18, ZIC1, SHOX, LCN8, CBLN1, TOMM20P3, FGF23, SHISA8, AC072052.7, KLLN, SPG7, RAB26, IL16, ATAD3C, FAT2, LCMT2, ZIC4, SHISA6, FSTL5, SLC22A31, CHN2, AVPR2, BCL11A, HS3ST1, GABRD,
SINHCAFP3, DHFRP2, SP100, SLC1A6, PLK5, GNG13, NABP1, ZP2, GRIN2C, KRT31, NEUROD6, ST18, SYT12, SEZ6, BARHL2, NXPH3, CADM1, RP11-281H11.2, HEPACAM, TLE2, NCALD, NEDD4L, MARVELD2, CTD-2062F14.2, WASF2,
PRRG3, PRSS3P4, CHGB, SMCP, CCDC88B, PAQR5, TRMT9B, MDGA1, LMAN1L, RP11-354K4.1, TIAM1, KCNC1, SYT2, JAML, EBF2, NRIP2, AP002530.2, IRF2BPL, PPP1R17, BTBD9, NPM1P40, RBFOX3, NPTX1, KCNK9, PDGFA,
NFIA, KRT125P, CBFA2T3, PCDHGA10, TNXB, CLDN9, ZNF688, CAMKK2, ZFPM2, TMEM178A, PAQR7, DNMT3A, VN1R8P, SULT1A1, MSR1, CSDC2, KCTD2, CD47, FAM131C, CASP12, SHF, ITGAX, ARHGEF33, SAXO1, WSCD2,
TSPAN9, RNF112, AQP10, HPCAL1, PPP1R3A, SRRM4, KCNJ12, BCL11B, SPTB, PPM1N, FBXO31, BAP1, BARHL1, CLDN11, AKAIN1, SEMA3G, KCND2, PDLIM1P2, RP5-964H19.2, DAB2IP, IFNA8, TNFRSF25, CDH22, TBR1, ITM2B,
RAB37, RP11-703I16.3, GRID2IP, RELN, LPAR4, SPINK6, SPOCK2, SCN1B, CHST5, RP11-536C10.14, GMFB, MAFF, PRRT2, TUBB4A, OR2AT1P, FOXP1, SSTR2, MRPL50P1, PDE1A, CKMT1B, TEX38, CA8, SLITRK4, AL022345.7, RP11-208C17.4,
SLC25A48, KB-1410C5.1, SRRM3, TMEM145, CFAP251, SLC4A1, SH3GL2, PPFIA4, CALB2, TRGJP2, RP5-903E17.2, CRTC1, FFAR2, CNOT6L, NR1D1, CAMK2B, ZNF414, ALDOC, MTCL1, SPPL2C, DOC2B, KAZN, ATP6V1G2, MCF2L, NFIB,
KCNK1, BCL6, DISP2, ZFYVE28, ATP2A3, KCNC3, ANK1, CDH15, PLCXD3, CDC42BPG, DAW1, DNASE1, IQSEC3, RP11-113I24.1, URAD, CYP3A5, CA4, SLC60A2P1, VSX1, ABLIM1, MSX1, C12orf57, SFTPA2, ECM1P2, USP9YP13,
RP1-69B13.2, ACTG1P22, BHLHE22, PABPN1L, GOLGA7B, CBX7, EPHA7, FNDC5, CHRD, SPOCK1, RP11-272P10.3, RAB12, AC000078.5, RP11-151H2.1, SUSD6, EMX2, KRT17P6, PCSK6, KRT126P, MYT1, RP11-154D6.2, EN2, TEF, AC005559.3, GPM6A,
FLT3, USP8, SLC8A2, NANOGP2, KAT7, PDIA2, RPL7AP61, SLITRK5, POLB, SHANK3, MS4A2, HSD11B1, TRBV20OR9-2, KCTD8, ABTB1, CLCNKA, AC006509.7, MYZAP, EMX1, TRIM72, MLLT3, WIPF2, GPR12, SKI, FADS3,
TRAJ39, GPR85, CKB, C11orf52, TMEM163, SCYL3, RP11-484L7.1, FEM1A, SLC12A5, LRRC52, NFIX, PHYHIP, AC138969.4, MTND3P5, NDRG2, WBP2P1, NRXN2, GRAMD1B, PKIB, LYPD4, PRB4, TPRN, PCNX2, RP11-747H12.4, ADAM11
